Organism: Danio rerio
Source: ZFIN single-gene phenotypes, by affected structure or process
Aspect: zebrafish anatomy

Genes whose perturbation gives this phenotype (1):
- trpm7 (transient receptor potential cation channel, subfamily M, member 7): (ossified) trpm7<j124e1/j124e1> ZDB-PUB-050413-15

Phenotype: ceratobranchial 4 bone
Ceratobranchial bone that is bilaterally paired and articulates laterally with epibranchial 4 cartilage or bone and medially with copula 2. Gill rakers are present on the anterior and posterior margins.
Identifier: ZFA:0001240
Parent terms: is a ceratobranchial bone; part of pharyngeal arch 6 skeleton
